Organism: Homo sapiens
Source: Harmonizome dataset Virus MINT Protein-Viral Protein Interactions
Set type: viral protein
Association: protein-viral protein associations from curated protein interaction studies
Measurement: association by literature curation

Genes (8):
SUMO1, RPA1, SUMO2, PIAS2, UBE2I, PIAS1, SMARCB1, RANBP2

Gene list: P03116
viral protein derived from Bovine papillomavirus type 1 (Virus MINT)
